Organism: Mus musculus
Source: Alliance of Genome Resources disease annotations
Evidence codes: IEA electronic annotation

Associated genes (8):
- Tubal3 (tubulin, alpha-like 3): implicated via orthology, IEA based on TUB1 (Sce)
- Tuba1b (tubulin, alpha 1B): implicated via orthology, IEA based on TUB1 (Sce)
- Tuba3a (tubulin, alpha 3A): implicated via orthology, IEA based on TUB1 (Sce)
- Tuba1a (tubulin, alpha 1A): implicated via orthology, IEA based on TUB1 (Sce)
- Tuba4a (tubulin, alpha 4A): implicated via orthology, IEA based on TUB1 (Sce)
- Tuba8 (tubulin, alpha 8): implicated via orthology, IEA based on TUB1 (Sce)
- Tuba3b (tubulin, alpha 3B): implicated via orthology, IEA based on TUB1 (Sce)
- Tuba1c (tubulin, alpha 1C): implicated via orthology, IEA based on TUB1 (Sce)

Further genes annotated to more specific terms (2):
Katnb1, Nde1

Disease: microlissencephaly
A lissencephaly characterized by lissencephaly in combination with severe congenital microcephaly.
Identifier: DOID:0112234
Synonyms: microlissencephalies
Parent terms: is a lissencephaly
Child terms with annotated genes: lissencephaly 4 (1); lissencephaly 6 (1)
